lymphoid cell line
Homo sapiens, Harmonizome dataset TISSUES Text-mining Tissue Protein Expression Evidence Scores

Set type: tissue
Association: protein-tissue associations from automated text-mining of biomedical literature
Measurement: association by text-mining

Genes (1645):
ACOT1, IL2, CD4, REL, DCK, TARS1, POU2F2, MMP11, HOXC4, IL3, HOXC5, TMEM131, B2M, HOXC6, HEG1, TEC, CD19, ATL2, CTH, NR3C1, IL2RA, PAX5, SPN, RAG1, IFNA1,
TMEM132D, RETREG1, LCK, ABL1, ZNF43, BCL2, CHL1, TFRC, TP53, HLA-A, BLK, YEATS4, NAGA, NKAP, TCL1B, HEXA, TNF, POU2F1, SMPD1, BCR, ZNF146, IL1A, ERVW-1, CYB5R5, TNFRSF8,
LSP1, CYB5R4, ICAM1, GPR132, ALK, RAG2, FADD, LYN, NEK6, CYB5R1, TMBIM4, PNMA6A, CYB5R2, IFNA8, NFKB2, LGALS7, CD46, TNFSF13B, EVPL, HEXD, SPIB, TCF3, NLRC5, CD34, MYC,
HDAC10, ITGAL, JAK2, GPR18, PTPRD, RBM14, CCND1, BLNK, HLA-B, SRC, COLQ, THY1, MLC1, ADK, RPS8, NEXN, FN1, JAK1, AKT1, CCR5, RASGRP1, OAT, CNTN5, NPTN, MAGEA6,
MYB, PBX3, IL6, PNP, EPOR, CEACAM3, OPRK1, LPO, CD7, FRS2, TMPO, CD5, PPP1R3A, CD44, CLEC4G, TP53BP2, AFF1, PTPN11, PTPN12, RBM4, ASNS, GET1, HEXB, G6PD, CD79A,
IFNA2, ZBTB48, NFKB1, FUT7, ANXA5, ETV6, TF, NPM1, LTA, HCK, ARR3, PBX2, CAMLG, HBP1, CSF2, NXF1, MARCO, SPTA1, SLC3A2, ARSH, TCN2, IFI27, HRAS, HSPA4, FASLG,
ITGA4, ITGB5, AKTIP, ATR, HOXD4, ITK, TNFAIP2, SYK, SRSF3, TNFRSF13B, CCND2, CDK2, BCL2L11, SMN1, LY9, VIL1, TAFAZZIN, MRAP, DNTT, APOBEC3G, PTPRA, IFNGR1, CCL4L2, HLA-F, HCG4P11,
GGCT, CCL4L1, IL4, MTOR, C1R, PTPRC, MIR17, CEL, CENPV, PPID, CASP3, FAS, MAML1, BTK, LYL1, IL5, ADGRG6, IL7, EBF1, PHLDA1, XPO1, CASP8, CYB5R3, TXN, KISS1R,
BACH2, OPLAH, SRD5A1, CD58, HARS1, SSB, ETS1, LIPA, MIR19A, SMN2, TAL1, KISS1, UBD, MYBL1, CDA, EIF4EBP1, TRIM5, DTYMK, FPR1, RAP2B, RAB1B, M6PR, SAR1A, STS, ARF3,
STK10, FCGR2B, SH2D3C, IRF4, NFIB, FER, FYN, HLA-E, NFIA, CD1E, CCL4, GLA, KLRA1P, BAX, PLVAP, CXCL12, CCNH, PARP1, SPTB, HSD3B2, CD55, CD247, PYCARD, HOXB5, RBL2,
HOXA4, PPIA, CD2, BCL2L1, CD40, CADM1, CD22, CD40LG, NFKBIA, TNFSF10, PDLIM7, CD79B, CDKN1A, CD59, AICDA, CASP9, JUN, IGHV3-30, TNFSF8, CDKN1B, RELB, TRAF3, IL9, BIRC2, STAT3,
IL1B, STAT6, BCL6, TGFB1, TRAF5, STAT1, MAPRE2, FCGR1A, MAPRE1, CDK6, TRAF1, BIRC5, PRF1, PTPN3, DHFR, TRAC, CCND3, TNFRSF1A, JAK3, XIAP, HDAC9, NCAM1, CD80, RBPJ, CR2,
CHMP2A, TOP1, RELA, CD38, FOS, CLIP1, ITGAM, APAF1, CD8B, ASRGL1, CIITA, CD81, CD86, CXCL9, CASP7, DIABLO, PLA2G1B, FUT4, REV3L, BIRC3, CAT, CD209, STAT2, GNG8, CBL,
PLCG2, IFNA4, IFNB1, CDKN2A, PRL, NFKBIB, MAPK8, ALB, DCTN1, YY1, VCAM1, ANG, CD37, CR1, CDK4, TAT, H3-7, IFNG, H3-3B, H3-3A, CD69, CSNK1G3, TYMS, CFI, TK1,
ICAM3, FGF19, NOB1, CD74, MMP10, SOD2, RFTN1, KAT5, CENPH, DUT, IL10, CD3D, DHDH, POLM, CEP97, JUNB, CALR, HSP90AA1, SMPD2, PLCG1, B3GAT1, IGH, CLASP2, APC, GZMB,
AIFM1, NFAT5, ADSS2, IRF7, HSPA9, SCGB1D1, H2AC20, H2AC18, H2AC19, IFNAR2, MS4A1, IRF1, XRCC4, RFXANK, FCER2, ABCB1, CENPC, CD70, ITGA5, KIF18B, MTAP, CCR8, IL1RN, IMPDH1, PLA2G4A,
EGR1, ITGB2, GALK1, AURKB, IL18, PRKDC, STK16, HDAC6, FGR, SLAIN2, HLA-DRB1, IFNA17, GABARAP, KHDRBS1, CARD17P, C1QBP, LAMC3, DNASE1L3, RNASEL, PLAU, ZCCHC7, POLL, GSTA3, MNDA, CD99,
GSTA2, RNASEH2A, GSTA4, GSTA1, ANOS1, CENPU, TMEM11, CDK1, NBPF10, AHCYL2, WARS1, MTUS2, FMN1, HPRT1, CLASP1, HYLS1, IL15, VAV1, STMN1, IFNA21, SH2D1A, MACF1, CASP6, TGFB2, DFFA,
SEBOX, MGAT5, CSF1R, FAM120C, COPS5, CFH, NOTCH1, RAD18, COA8, EFHD2, PIGO, SRP72, BUB1B, HDAC3, SGO2, PLG, PRAME, AMER2, ZW10, CD72, MGMT, PLA2G2A, SP1, LGALS1, TOP3A,
ACTG1, TUBA1A, ACTB, IL9R, TYK2, INPP5D, POU2AF1, CD48, IQGAP1, MDM2, SRSF1, C5AR1, PLA2G6, ARGLU1, ENGASE, MNT, PAX2, CENPT, DIS3L, ADCY2, CCL13, RGMA, TNFAIP3, CCL17, GNA15,
RECQL4, REV1, RAC1, GNA11, GAS2, IFNA7, ADA, TIMP1, STIM1, CKAP5, SPI1, LYZ, BSG, SDC1, IFNAR1, PTPN6, LDB3, RAC3, IL13, B3GNT5, MIDEAS, NUMBL, PRDM1, UNG, CRIPT,
PCIF1, ODC1, CCNB1, C1S, MAP4, XRCC6, PTEN, AHCYL1, PRLR, HSPD1, MS4A4A, SELE, FANCD2, SKP2, ZBTB16, DIAPH2, IRF2, AP5M1, FUT9, KIF22, PPP1CA, PTPA, MMP9, MRAS, LGALS3,
IMPDH2, CD3G, FLT1, TNFSF9, SHMT1, TRBV23-1, LARP1B, CREB1, CXCR4, RAD51, LDHB, CTLA4, TSPO, GRB2, XRCC2, NOMO1, KIF4A, SSU72, HEMGN, BCL7A, MISP, KIF17, FEM1A, DNMT3B, MAPRE3,
CD276, IKBKB, CFP, H2AX, LAMP2, GATA3, RAB8A, RECQL, CRKL, CD33, ACP3, TRAF4, KAT2B, IFNA10, IGLV7-43, EZH2, AGBL2, KLRK1, PTGS2, HDAC1, MRC1, ASCC2, SELPLG, RPS6KB1, CDC37,
ALOX5, VIPR2, MXD4, CENPE, DLX2, CXCL8, CHKA, DYNC1I2, PIGL, BCL2A1, CKB, THYN1, BCL3, MS4A6A, SLC41A2, NUF2, B3GNT4, IPO4, FCGR2A, RAD21, RPL34, CD68, PLA2G10, PLA2G5, CD93,
CYB5B, VPREB3, NELFCD, UCK1, HDAC2, A4GALT, EFEMP1, EIF4EBP2, UCKL1, GNG7, PPEF1, PPP2R3C, CD9, MALT1, B3GNT1, MXI1, CCL5, TSSK3, CTSB, NKAIN2, EVI2A, RARRES1, FCRLA, YIPF5, RB1,
CCL21, GPC5, ATAD3B, LY75, AMER3, H1-5, IGHV5-51, PDE4DIP, POLA1, CARD11, ANXA1, DNASE2, TERT, HDAC8, CSN1S1, CALM3, CALM2, LYAR, GPR15, CALM1, CCNT1, ITPR1, PAFAH1B1, HBZ, PXN,
RCC1, MLPH, CEBPE, UBN1, HLA-C, SERPINB6, IL1R1, CXCL6, GLB1, IFI16, APRT, KMT2A, CDC42, CTSG, CD14, S100A10, MAP3K14, CEP164, IL4R, RARA, GALNT12, PLK3, PCLAF, CYCS, ICAM2,
CACNA2D4, TNXA, RNLS, TNXB, CD6, DEK, CCL2, WT1, MAPK14, BRIP1, PLCD3, ATM, EP300, AHCY, ISG15, PTPN13, CCR7, CSH2, SKAP1, GAPDH, SCD5, NQO1, NUCLEOLIN, STX1B, F3,
MAP2, PLAUR, PTGDR, MEF2D, KMT2B, YBX1, C1QL3, PEBP1, MST1R, FES, FCAMR, CKLF, PML, TMEM176A, CEP43, REXO4, PGM3, CNTN2, GAPVD1, LCP2, TLR4, ARHGEF4, SPRYD3, PLK1, CD53,
SELL, MAPT, ST6GAL1, DECR1, SPACA3, NCDN, ELANE, LTA4H, CHMP5, UCK2, MATR3, MAD1L1, GLIS2, WDR48, AXIN1, ST6GAL2, FKBP1A, DNAJB11, CEBPB, MORC4, DNMT1, SIK2, PPP3CA, FUT3, PBX1,
IRF9, DIS3, VAV3, MS4A8, FOXN2, VPREB1, MAP4K1, RIT1, UPP1, HIGD1A, RFXAP, ITPR3, KLRD1, PCSK9, CXCL16, OAS1, PCNA, TSEN54, DDX56, CLEC4M, SERPINB2, WIPF1, RNASE1, TNFSF15, ANPEP,
PKN1, DNASE1, CAPN7, GZMA, CD36, PNPLA2, CASP2, DNMT3A, TMEM176B, NDRG3, CCL3L1, MMP12, ULBP1, IFT122, FAU, XRCC3, TNFRSF21, NSMCE2, INSR, CFLAR, FUT6, C20orf144, WNT16, DCTD, TNFRSF10B,
PLD2, CD27, STX1A, CETN3, LPXN, DDX6, SMYD3, ZMYM4, ZHX2, FOXP1, SCARB2, TCIM, ZNF7, SLC41A1, BATF, POLE, TNFSF14, PSIP1, SECTM1, FCRLB, MMP1, JUND, FANCM, CRTC2, MCRIP2,
KDM5C, RASSF6, FCGR3A, IKZF3, C4B, GTF2B, FSCN3, PNMA1, PVR, SOX4, MAPK3, CDC25C, ESYT1, MTHFS, GMDS, DNAJB1, SCD, VEGFA, MET, ATP5F1E, CD226, ADAM17, EGR2, MAF, CST7,
FSCN2, SCARB1, CCR1, SOCS3, MAP2K4, PPP6C, IL18R1, SRRM1, CCDC112, KIR2DL3, DDIT4, PDCD2, CANX, MAPKAP1, GPR137B, PDCD6IP, SMC6, MYCL, CCL1, ARHGEF28, MBP, C3, PPP5C, PPP3CC, ABCC1,
ITGB1, NPB, SERPINB1, LGTN, ZNF75CP, UBE2T, SMC5, IGF1, PAK1, POLD1, NUGGC, PNKP, NPRL3, MUS81, ANAPC5, SPAST, TRIM22, IFITM1, PTPN18, TOP2B, CDKN2B, BCL11B, LRPAP1, TLR9, BECN1,
POLH, PIGY, CLEC12A, LIG4, ZNF75A, CSF3R, MIR148B, FANCI, GAB2, MCM5, STAP2, SELP, CCNA1, RIPK1, MAGT1, ARHGDIA, GFI1, RAD50, PRODH, KCNK10, CORO1C, CCL3, ID3, DFFB, IFIT1,
CYLD, CORO1A, PTPRO, HTRA2, MAPK9, NUP88, AHI1, SENP3, KLRC1, UIMC1, PTAFR, PLSCR1, PSMB4, COLEC10, FUT5, RECQL5, TBCB, HIF1A, CETN2, MMP2, CXCL10, WEE1, RAB27A, CSH1, EHD4,
XBP1, ATRX, EPHB2, TNFRSF1B, HMBS, AKAP17A, ANKS1B, QTRT1, AKAP13, ZFP36L2, SRGN, ANKRD26, PRTN3, WASF2, LAMP1, PDE4A, PLD3, CYP1A1, CCL27, MS4A7, PPARG, PDCD1, APPL1, TPP2, SORBS1,
MYO5A, CHST7, DCAF1, CDC5L, TACC3, DNAH14, DNAH12, AP3M2, DPP9, TNFAIP8, MPLKIP, EEF2, GSK3B, SSX1, VDR, PI3, MPO, MIR130B, TLR2, MSMB, PMAIP1, B3GNT3, DAP, MOGS, FKBP1C,
AK2, PRSS1, YES1, C3AR1, TMPRSS15, CCL19, MICA, TYMP, LONP1, ENO1, GSTP1, TDP1, RNF7, HLA-G, MYO18A, ECH1, TOPBP1, H1-2, SAMHD1, BOP1, USP17L2, DDX24, USP15, LRP12, BCL10,
TPPP, GPC2, IFT172, PLXNB3, NDRG2, BCCIP, BAIAP2, SH3KBP1, TTBK2, USP1, PTPRCAP, SEPTIN9, DIDO1, S100A11, CYBB, CDC7, DOK2, CDK9, MDFI, DNAH5, TNPO3, TIA1, CSNK2A1, FTH1, CHEK1,
GPX4, STAG3, RC3H1, FCER1G, PHGDH, RIPK2, GPX5, TIAM1, PAICS, ADCY8, CAST, DVL3, IFNA13, SRPK2, B3GALNT1, FREM1, CDKL5, BCL7C, EIF4G1, FGFR1, FZD6, APBB1IP, SEL1L, PREB, LIG1,
FLOT2, TREM1, TBP, FEN1, PRRC2A, MINK1, LGALS4, MDK, PPP2CB, TLR3, MGAM, LAIR1, HSPA1B, HMGB1, BTN3A1, PLAA, CD82, ALX3, CDK18, FCSK, DLEC1, MFHAS1, ARHGAP44, EXOSC9, KANK1,
NAPG, PTS, KCNG1, PPP1CC, VIPR1, S1PR4, NR0B2, SIGLEC10, INS, CTSD, ASCC3, POLDIP3, ARHGEF1, PRKCH, HCLS1, SLC20A2, ART1, TRADD, FOSL1, GUSB, PPP1CB, FMNL1, MTDH, KIF3A, LY96,
DNAH9, RNPEP, TBX21, GPC6, KNTC1, FLT3, TAF15, MYBBP1A, DEFB105B, OSM, PPIG, CD177, BCL2L10, CD52, OR10A4, ELP3, CYP2B6, TRIM44, IL6R, PPP3CB, HLA-DPA1, DYNC1LI1, FTL, BLOC1S2, CTRL,
ITPR2, MIXL1, HMOX1, KNL1, KCP, LTF, APOBEC2, F10, SOCS6, PHYH, CPQ, CERS5, DNAH8, FABP9, GNG10, GC, RPL3, DYNC1H1, ERV3-1, DOCK2, SLC5A8, PDE12, NUP155, ULBP3, CSF1,
KMT5B, SLC17A5, EBNA1BP2, HSPA8, RANGAP1, DDIT4L, ZNF45, UBE2N, FCGR1CP, MCPH1, MLLT10, CNTFR, RANBP1, P2RX3, ORC3, CDC25B, GTSE1, ZEB1, INCENP, RANBP2, TRAF6, RARS1, MBTPS1, PRKD1, CNTLN,
ANXA2, CPA6, BCL11A, APOB, KIF5B, TFCP2, CDK5RAP2, LY6E, SLC11A1, BTG2, TRIO, CTTN, DOCK5, CPB1, PEX3, CPM, NECTIN2, PLAT, APC2, CTSS, RAB23, CD274, KIFAP3, GHR, KIF11,
PRMT5, SMUG1, PARP2, GCNT4, NFKBID, KAT2A, ID2, EIF2AK2, BRCA2, ATP6V0A2, FANCA, F2R, GATM, HLA-DMB, ELK3, NDRG1, AHR, DPP4, SP3, TAPBP, ATF7, NMS, GBX1, PEF1, ARHGEF2,
KPNA3, AKAP8, VASH2, REXO1L1P, SPHK1, ZCRB1, GRWD1, RBSN, GASK1B, CCR2, DICER1, SIRT1, RAB12, NUBPL, AIM2, LTC4S, SALL4, PICALM, MEOX2, DPAGT1, MYEOV, RAB5B, ITIH4, ATN1, MIR223,
MEIS1, CTBP2, SNRPB2, ZFP36L1, PTGER4, PTGDS, HDAC11, SRP19, KIF2C, CD28, IDH2, PRAM1, POLK, CLEC16A, GH1, HRH2, PIK3CA, HADHA, LYPLA2, SH2B3, ST3GAL4, TSN, DAXX, SDHB, PTPRU,
WDR76, GPR4, ZNF324, MAPKAPK2, POLI, TIPE2, IL7R, GPX1, RMDN2, HDAC4, TIMP2, NOS2, ZBTB24, TSG101, GOLIM4, CTSZ, NUP214, HSPA6, S1PR2, GCNT1, ERO1A, RUNX1, HNRNPM, AQR, CXCR2,
RAC2, IPO5, LYPLA1, NRG4, NCF2, DDX21, CDC25A, TAF8, GCNT2, NME4, NME3, PSMB10, APOE, KIR2DL1, GJB4, STEAP3, ITSN1, CST9, NRL, MRI1, CTNNB1, SERPINA2, PRMT2, SERPINF2, PPFIA3,
RFX1, NEGR1, ART3, IGKV1D-42, ITM2A, BANK1, GHDC, AOC3, PAM16, ORAI1, CCNG2, ZNF304, GPR65, H2BC7, H2BC4, NPAT, SLC7A11, H2BC6, H2BC10, EMP2, PFKFB4, NT5E, SACS, GNLY, APBA1,
MAN2B2, PSMA1, SEPTIN1, NEU2, ATP2C1, H2BC8, ASAP2, HSPA14, DDX10, IL17RB, MSH2, MAX, DAPK2, NDUFC2, ESR1, CD200R1, NOS3, HOXB2, E2F4, GIPC2, FAF1, MYD88, SUMO2, VSIR, CD164,
CTSC, CRP, SLC44A2, SUDS3, ESAM, PPFIA1, TTC8, CAMP, KLHL27, H2BC26, H2BC18, CASP4, ADH5, H2BC9, TLR1, H2BC5, CD63, SNX19, TNFRSF13C, H2BC1, DPH7, SRPX2, MYDGF, MAPK11, HSPA5,
GAB1, PTGS1, SFRP5, ADCY4, TYR, ALLC, CCR3, GPR176, RETN, ETNK2, CAB39L, MS4A3, CD300LF, ACVR1C, IRAK1, HMGB3, UROD, IFIT3, CYGB, ITGAD, ADCY7, PIKFYVE, MIR21, PNMA2, TXNL1,
ST8SIA2, PARVG, GRHL1, SIRT3, TNFRSF10A, ABL2, ADAM23, ASPA, FGF2, CXCR5, MMP26, ID1, ADCY5, TFPI2, HOXA10, NUMA1, TGM1, APLF, TCHH, EEF1A1P6, ITGA6, MX1, TCF12, RPS6, ADCY1,
ADCY9, XCR1, ADCY3, MIR98, ABCC3, PROK2, AK6, GLO1, SERPINA4, NCF1C, CCDC34, CLC, SERPINE1, WNT2, PRDX5, TRIB1, ST8SIA6, MGP, LARS1, PPP2CA, F2, HSF1, G0S2, CD47, EZR,
CRK, SFRP4, KRT19, HBA1, SRI, S1PR1, CAND2, UGCG, CHST6, HAND1, LAT, ITGA3, CRADD, TNFSF4, SEPTIN4, ADCY10, ANK1, MMUT, CPD, SP6, PIGN, PPP4C, HNF1A, NGFR, PPARA,
HBA2, MMAB, CDKN2C, NCF1, ATF3, POMP, ADAM22, PRSS3, S100A9, ERBB2, IL22, GCGR, CHST2, ADCY6, HSPA1A, FOXM1, EIF4E, PDE4B, ID4, SMAD7, NFKBIE, GET4, HOXB9, GIT2, CYBA,
BLMH, SPAG5, COX5A, CLCF1, ARF5, VCP, SNRPA, LARGE2, DDR1, BANF1, CBX7, PIK3R1, MMP17, PLEK, DOK1, CCNE2, FANCC, CES1, GPC4, SPSB1, POMC, PRIM1, IL22RA1, MPIG6B, YWHAB,
SSPN, HES1, MAP2K6, KCNAB2, RNF31, OAF, NBAS, NDUFA5, IGF2R, FAT2, SOCS2, SECISBP2, TP53INP1, PIK3C3, IGFBP3, SCARF1, PDZD2, MAP4K5, S100A6, AKAP9, PAOX, IARS1, TNFSF12, PLXNA2, HAX1,
SYCP1, CUL4A, NUP153, LPP, DVL2, TIMP4, DCXR, XPNPEP1, MYO15A, JDP2, ERCC4, JADE3, DIAPH3, ELOC, CYSLTR1, CAMK4, GANAB, MTO1, IRF5, DDX47
